rhombomere 6 development
Danio rerio, FishEnrichr library Phenotype GeneRIF

Set type: genes linked to the term through PubMed papers that mention both

Genes (12):
crip2, cxcl12a, cyp26b1, cyp26c1, epha4a, fgf3, fgf8a, hnf1ba, hoxb4a, med12, unc5b, wnt3a
